Organism: Rattus norvegicus
Source: Alliance of Genome Resources disease annotations
Evidence codes: IEA electronic annotation

Associated genes (1):
- Bicra (BRD4 interacting chromatin remodeling complex associated protein): implicated via orthology, IEA based on BICRA (Hsa)

Disease: Coffin-Siris syndrome 12
A Coffin-Siris syndrome characterized by global developmental delay with variably impaired intellectual development, speech and language delay, and behavioral abnormalities, such as autism or hyperactivity that has material basis in heterozygous mutation in the BICRA gene on chromosome 19q13.33.
Identifier: DOID:0112370
Synonyms: BICRA-RELATED CONDITION; CSS12
Parent terms: is a Coffin-Siris syndrome
